Carotid body tumor
Homo sapiens, Enrichr library Rare Diseases GeneRIF Gene Lists

Set type: genes associated with a disease
Resource: https://www.ncbi.nlm.nih.gov/gene/about-generif

Genes (19):
CDKN1C, SDHB, WNT5A, CX3CR1, SLC67A1, RET, TNF, ICAM1, SFRP5, LGALS3, AGER, CCR2, CRP, C1QTNF3, CCL2, SDHD, PTX3, SDHC, C1QTNF9
